Organism: Rattus norvegicus
Source: Gene Ontology annotations
Aspect: biological process
Evidence codes: IBA biological aspect of ancestor; IEA electronic annotation; ISO sequence orthology; ISS sequence or structural similarity

Genes annotated directly (6):
- Ampd3 (adenosine monophosphate deaminase 3): acts upstream of or within, ISO | involved in, ISO
- Atp6v1b1 (ATPase H+ transporting V1 subunit B1): acts upstream of or within, ISO | involved in, IEA
- Bad (BCL2-associated agonist of cell death): involved in, ISS; ISO
- Enpp1 (ectonucleotide pyrophosphatase/phosphodiesterase 1): involved in, ISS; IBA; ISO
- Enpp3 (ectonucleotide pyrophosphatase/phosphodiesterase 3): involved in, ISS; ISO
- Fignl1 (fidgetin-like 1): involved in, ISS

Genes annotated directly: acts upstream of or within, ISO (6):
Abcc9, Atp7a, Cfh, S100a1, Selenon, Slc25a25

Genes annotated directly: involved in, ISO (12):
- Clpx (caseinolytic mitochondrial matrix peptidase chaperone subunit X)
- Hspa8 (heat shock protein family A (Hsp70) member 8)
- Myh7 (myosin heavy chain 7)
- Myh6 (myosin heavy chain 6)
- Hspa1a (heat shock protein family A (Hsp70) member 1A)
- Myh3 (myosin heavy chain 3)
- Hspa1b (heat shock protein family A (Hsp70) member 1B)
- Ampd2 (adenosine monophosphate deaminase 2)
- Ctns (cystinosin, lysosomal cystine transporter)
- Nt5e (5' nucleotidase, ecto)
- Myh8 (myosin heavy chain 8)
- Abcc6 (ATP binding cassette subfamily C member 6)

Genes annotated directly: involved in, IEA; ISO (5):
- Ak4 (adenylate kinase 4)
- Atp1a2 (ATPase Na+/K+ transporting subunit alpha 2)
- Atp1b1 (ATPase Na+/K+ transporting subunit beta 1)
- Ola1 (Obg-like ATPase 1)
- Vcp (valosin-containing protein)

Genes annotated directly: involved in, IEA (7):
Atp5f1a, Ak5, Ak2, Atp5f1b, Atp6v1a, Atp6v1b2, Ak1

Further genes annotated to more specific terms (109):
Pfkfb3, Atp5f1c, Atp5po, Pgk2, Pfkm, Aldoa, Mfsd8, ENSRNOG00000066746, LOC246267, Hkdc1, mt-Atp8, Lipa, LOC134481589, Bpgm, Pgam2, Pfkfb1, Aldob, Mttp, Slc25a13, Atp5mg, Bcl2l13, Mims2, Aldoc, Pfkfb2, Pklr,
Foxk2, Eno3, Fkrp, Pkml1, Ucp2, LOC100361879, Atp5mf, Sdhd, Parg, Foxk1, LOC134480898, Atp5f1e, Nudt5, LOC120101714, Adpgk, Tgfb1, Nudt2, Cox11, AC110981.1, LOC108352348, Mir100hgl, Aldoart2, Gapdh, AABR07071101.1, Atp5mc1l1,
Sdha, Sdhc, Col6a1, Pfkl, mt-Atp6, Nmnat1, Tpi1, Sdhb, Pkm, Gck, Atp5pf, Atp5me, Pgam1, Hk1, Pgk1l1, Tpi1l2, LOC120097069, Ldhc, Atp5mc2, Hspa12a, Pfkp, Gpi, Galt, Eno4, Hk2,
Gapdhl10, AABR07028748.1, Galk1, Atp5mc2l1, Gapdhl2, Gapdhl3, Taf3, Pgk1, Fabp1, ENSRNOG00000066253, Eno2, Atp5pd, Atp5mc2l2, ENSRNOG00000063421, LOC134483923, Gapdhs, Parp1, Pfkfb4, Atp5mc1, Cox6b2, Stoml2, LOC120094262, LOC120096209, Ak3, Tpi1l1,
Fam3a, LOC134480667, Atp5mc3, Letmd1, Atp5mgl3, Atp5pb, Atp5f1d, Hk3, Eno1

GO term: ATP metabolic process
The chemical reactions and pathways involving ATP, adenosine triphosphate, a universally important coenzyme and enzyme regulator.
Identifier: GO:0046034
Synonyms: ATP metabolism
Parent terms: is a nucleoside triphosphate metabolic process; is a purine ribonucleotide metabolic process; is a purine ribonucleoside triphosphate metabolic process
Child terms with annotated genes: glycolytic process (67); ATP biosynthetic process (44); ATP generation from poly-ADP-D-ribose (4)
